kidney disease
Homo sapiens, Enrichr library Enrichr Users Contributed Lists 2020

Set type: gene lists contributed by users
Resource: https://maayanlab.cloud/Enrichr

Genes (343):
TUBB6, CKAP4, SFN, F2RL3, P2RY2, LCP2, CYGB, PNMT, NR4A3, SRPRB, IL24, ATP1B4, TIFA, DNM3, OLR1, REG3A, CASP12, PLA2G2A, FGB, CCR6, TAGAP, TPM1, PCDHA11, COL4A2, FLNA,
PCDHA13, CCSAP, RPRM, FGG, MCF2, SPP1, SERPINE1, CTSW, ADRA2A, VIM, CCL21, TF, MKI67, PTPRS, MEGF6, PDLIM4, TSC22D1, IFITM1, SH3BP1, ELN, FHL2, COL4A1, ST3GAL4, COL5A1, MEOX1,
CCL2, CRLF1, CDH11, COTL1, PCDHA5, PRSS48, CD69, PDLIM7, REM2, ATF3, OPRK1, TTC39A, GALR2, TNNI1, SHISA3, PCDHAC1, NNAT, PCDHA10, MMRN1, DTX4, MYH9, LRG1, TGIF1, ADAMTS1, OLFML2B,
CDH13, PLA2G2D, PTPRZ1, FOLR2, SERPINA10, SCTR, COL11A1, EMILIN1, SGK1, TIMP1, MAB21L3, CDCA7, GBGT1, TREM2, ANXA5, LGALS1, MGP, FN1, C4B_2, CALD1, ONECUT2, ECT2, EPHB6, ADRA1D, COL1A2,
MAP3K7CL, MEX3A, DEPDC1, FIBIN, COL3A1, CHST12, GPNMB, COLEC12, C1S, ACTA2, PCDHA9, LCN2, PRKCB, GPX2, BIK, EGR2, LARP6, ITIH2, COL8A1, FBLN1, SNAP91, MICAL2, SHOX2, RHOB, CLU,
CMKLR1, CDH1, CD44, LRIG3, BUB1, FBN1, C4B, RAB30, CLEC10A, TCAP, RUNX3, ADGRE1, KISS1R, AOC1, MRC1, MUC4, ARHGAP20, DCLK1, SRPX2, LBP, PCDHA3, CLEC4F, PCOLCE, PKIA, SPNS2,
PCDHA2, PITPNM3, ICAM1, C2, FBLIM1, PRMT8, ST8SIA4, LTBP2, BCAT1, KLF6, COL12A1, ARMCX2, FILIP1L, GTSE1, FGA, CFP, ASF1B, TMSB10, REG3G, C7, DCN, COL6A3, PODNL1, TUBB4B, POU2AF1,
HCST, CENPK, DPM1, CEBPD, NPW, TMEM45A, UCHL1, CARD14, RARRES2, CP, HAVCR1, NFIL3, SPARC, NIPSNAP3A, MYBPC2, RND1, SCARA5, COL6A2, COL15A1, CFB, TGFB1, AIPL1, ADAMTS4, TPBG, LOXL1,
RAMP1, KNSTRN, ALDH1A2, LSP1, PCDHA8, FCRL2, FOLR3, LAMC2, GDA, CTSK, NABP1, PF4V1, CFI, TNNT2, PKIB, RERG, PCDHAC2, TCEA2, HMCN1, IGLON5, SPSB1, BIRC3, ACTN1, A2M, LUM,
PLK1, COL8A2, RUNX1, SLC28A3, IL7, XCL1, CD3E, MAP1B, CCDC34, VWA1, TMEM119, EPPK1, STAB1, TNFRSF9, ANKRD1, PSMB8, PCDHA1, CRTAC1, TICAM1, RRM2, CPZ, CCDC3, ADCYAP1R1, FCGR2A, PCDHA4,
CACNB3, EMP3, C4A, CKS2, DCDC2, DNTTIP1, KNG1, TNC, TPM2, CNP, SIVA1, MARCKSL1, DRP2, CDKN1A, DIAPH3, REEP1, COL14A1, SOCS3, COL1A1, PCOLCE2, CLEC11A, CENPW, SFRP1, PCDHA7, CCDC80,
ZMYM3, IGFBP6, SLPI, FOSL2, SCARA3, GNA14, CTHRC1, EFEMP2, DOK1, BBOX1, PARPBP, TRH, FCRLA, DAPP1, BCL3, PDE6B, TGFB2, OPRD1, IL1R2, CSRP3, MFAP4, PLK4, SCUBE1, COL6A1, IFITM10,
NPTXR, SLC34A2, GJA1, GRIK2, TAGLN, SMOC2, NPPA, TEKT1, TNFRSF12A, LAMB3, PF4, INHBA, BGN, ASIC2, ALDH1L2, CHTF18, LGALS3BP, FSTL3, MMP11, CD276, CEBPB, MMP12, RASD1, LTBP4, KAZALD1,
CLDN6, PCDHA6, MTCL3, FGF12, SMARCC2, NIPSNAP3B, CYP1B1, IFITM3, LOX, ITGAM, SHISA8, CPSF7, BATF, XCL2, NFKBIZ, AXL, ENC1, SERPINE2
